microRNA set: Human cytomegalovirus infection (part 1 of 2)
Species: Homo sapiens
Database: miEAA, KEGG mature

microRNAs (2022):
hsa-miR-2467-3p, hsa-miR-140-5p, hsa-miR-6760-3p, hsa-miR-3166, hsa-miR-7114-5p, hsa-miR-4645-5p, hsa-miR-6090, hsa-miR-223-5p, hsa-miR-4513, hsa-miR-222-5p, hsa-miR-18b-5p, hsa-miR-552-5p, hsa-miR-8052, hsa-miR-4713-5p, hsa-miR-7158-5p, hsa-miR-4722-3p, hsa-miR-6841-5p, hsa-miR-140-3p, hsa-miR-152-3p, hsa-miR-5692a, hsa-miR-4774-5p, hsa-miR-30d-5p, hsa-miR-203b-5p, hsa-miR-3201, hsa-miR-519b-3p,
hsa-miR-6126, hsa-miR-6834-5p, hsa-miR-1-3p, hsa-miR-4733-3p, hsa-miR-6847-3p, hsa-miR-4304, hsa-miR-5589-5p, hsa-miR-6888-5p, hsa-miR-1908-3p, hsa-miR-4512, hsa-miR-6859-3p, hsa-miR-4266, hsa-miR-190b-5p, hsa-miR-4721, hsa-miR-4707-3p, hsa-miR-3934-3p, hsa-miR-4679, hsa-miR-6770-5p, hsa-miR-6798-5p, hsa-miR-6130, hsa-miR-6832-3p, hsa-miR-4801, hsa-miR-3156-5p, hsa-miR-6877-3p, hsa-miR-1278,
hsa-miR-1225-3p, hsa-miR-6851-3p, hsa-miR-4746-3p, hsa-miR-380-3p, hsa-miR-186-5p, hsa-miR-6816-3p, hsa-miR-153-5p, hsa-miR-522-5p, hsa-miR-4302, hsa-miR-6785-5p, hsa-miR-361-3p, hsa-miR-3065-3p, hsa-miR-548aj-5p, hsa-miR-4328, hsa-miR-3135a, hsa-miR-200b-5p, hsa-let-7f-2-3p, hsa-miR-526a-5p, hsa-miR-550a-5p, hsa-miR-503-5p, hsa-miR-151a-5p, hsa-miR-1912-3p, hsa-miR-6516-3p, hsa-miR-574-3p, hsa-miR-144-3p,
hsa-miR-103a-3p, hsa-miR-4668-5p, hsa-miR-708-3p, hsa-miR-143-5p, hsa-miR-4287, hsa-miR-6832-5p, hsa-miR-1228-3p, hsa-miR-145-5p, hsa-miR-513c-5p, hsa-miR-4725-3p, hsa-miR-876-3p, hsa-miR-19b-3p, hsa-miR-4686, hsa-miR-204-3p, hsa-miR-374a-5p, hsa-miR-4716-3p, hsa-miR-8071, hsa-miR-1262, hsa-miR-6793-5p, hsa-miR-181b-2-3p, hsa-miR-4296, hsa-miR-6073, hsa-miR-548av-3p, hsa-miR-877-3p, hsa-miR-1296-3p,
hsa-miR-365a-5p, hsa-miR-23a-3p, hsa-miR-6818-5p, hsa-miR-188-3p, hsa-miR-92a-3p, hsa-miR-433-5p, hsa-miR-6824-3p, hsa-miR-570-3p, hsa-miR-3665, hsa-miR-3188, hsa-miR-367-3p, hsa-miR-509-3-5p, hsa-miR-27a-3p, hsa-miR-4423-5p, hsa-miR-1245b-5p, hsa-miR-548b-5p, hsa-miR-1304-3p, hsa-miR-4430, hsa-miR-519e-3p, hsa-miR-129-1-3p, hsa-miR-208a-5p, hsa-miR-324-3p, hsa-miR-8054, hsa-miR-650, hsa-miR-8080,
hsa-miR-323a-3p, hsa-miR-3125, hsa-miR-376b-3p, hsa-miR-4486, hsa-miR-6883-3p, hsa-miR-4526, hsa-miR-98-3p, hsa-miR-3664-3p, hsa-miR-6782-5p, hsa-miR-4453, hsa-miR-7157-3p, hsa-miR-6516-5p, hsa-miR-500b-5p, hsa-miR-212-3p, hsa-miR-137-3p, hsa-miR-4659a-5p, hsa-miR-639, hsa-miR-99b-5p, hsa-miR-548aq-3p, hsa-miR-302e, hsa-miR-6800-3p, hsa-miR-6874-5p, hsa-miR-595, hsa-miR-6506-5p, hsa-miR-29b-3p,
hsa-miR-495-5p, hsa-miR-1233-3p, hsa-miR-4534, hsa-miR-182-5p, hsa-miR-3649, hsa-miR-197-3p, hsa-miR-3127-5p, hsa-miR-520g-5p, hsa-miR-4734, hsa-miR-376a-3p, hsa-miR-550a-3-5p, hsa-miR-5087, hsa-miR-5003-3p, hsa-miR-6837-5p, hsa-miR-330-5p, hsa-miR-511-3p, hsa-miR-7161-5p, hsa-miR-8077, hsa-miR-221-3p, hsa-miR-6843-3p, hsa-miR-6881-5p, hsa-miR-1972, hsa-miR-3681-3p, hsa-miR-670-3p, hsa-miR-3689a-3p,
hsa-miR-3614-5p, hsa-miR-26b-5p, hsa-miR-3658, hsa-miR-548b-3p, hsa-miR-2682-5p, hsa-miR-4660, hsa-miR-6507-5p, hsa-miR-7155-5p, hsa-miR-1279, hsa-miR-125b-2-3p, hsa-miR-1260b, hsa-miR-6789-5p, hsa-miR-6783-3p, hsa-miR-1908-5p, hsa-miR-485-3p, hsa-miR-29a-5p, hsa-miR-147a, hsa-miR-3154, hsa-miR-3682-5p, hsa-miR-660-3p, hsa-miR-4324, hsa-miR-548ay-3p, hsa-miR-6734-5p, hsa-miR-448, hsa-miR-1180-5p,
hsa-miR-6866-5p, hsa-miR-6072, hsa-miR-6079, hsa-miR-4693-5p, hsa-miR-3657, hsa-miR-141-3p, hsa-miR-372-3p, hsa-miR-4505, hsa-miR-374b-3p, hsa-miR-7106-5p, hsa-miR-3620-5p, hsa-miR-6721-5p, hsa-miR-548ai, hsa-miR-3663-5p, hsa-let-7d-5p, hsa-miR-4683, hsa-miR-412-3p, hsa-miR-629-3p, hsa-miR-4525, hsa-miR-106a-5p, hsa-miR-6756-3p, hsa-miR-548q, hsa-miR-5700, hsa-miR-3688-3p, hsa-miR-598-3p,
hsa-miR-634, hsa-miR-3180, hsa-miR-541-3p, hsa-miR-548j-5p, hsa-miR-6771-5p, hsa-miR-1199-3p, hsa-miR-6859-5p, hsa-miR-1247-3p, hsa-miR-563, hsa-miR-588, hsa-miR-924, hsa-miR-4648, hsa-miR-30b-5p, hsa-miR-5194, hsa-miR-548t-3p, hsa-miR-6751-5p, hsa-miR-7160-3p, hsa-miR-95-3p, hsa-miR-20b-3p, hsa-miR-3907, hsa-miR-4273, hsa-miR-508-5p, hsa-miR-3915, hsa-miR-676-5p, hsa-miR-299-5p,
hsa-miR-224-3p, hsa-miR-7706, hsa-miR-580-5p, hsa-miR-6500-3p, hsa-miR-125b-5p, hsa-miR-302f, hsa-miR-6759-5p, hsa-miR-6875-5p, hsa-miR-3123, hsa-miR-1277-5p, hsa-miR-6801-5p, hsa-miR-4519, hsa-miR-3529-3p, hsa-miR-3620-3p, hsa-miR-4667-3p, hsa-miR-6852-3p, hsa-miR-7705, hsa-miR-7851-3p, hsa-miR-466, hsa-miR-548ax, hsa-miR-6894-5p, hsa-miR-643, hsa-miR-2115-5p, hsa-miR-3691-5p, hsa-miR-3925-5p,
hsa-miR-33a-3p, hsa-miR-6794-5p, hsa-miR-744-5p, hsa-miR-6754-5p, hsa-miR-6513-5p, hsa-miR-892a, hsa-miR-7853-5p, hsa-miR-1321, hsa-miR-4318, hsa-miR-4699-3p, hsa-miR-544a, hsa-miR-559, hsa-miR-942-5p, hsa-miR-1252-5p, hsa-miR-4687-3p, hsa-miR-3190-3p, hsa-miR-4446-3p, hsa-miR-887-5p, hsa-miR-503-3p, hsa-miR-21-3p, hsa-miR-6780b-5p, hsa-miR-4690-3p, hsa-miR-3126-5p, hsa-miR-1253, hsa-miR-8067,
hsa-miR-3145-3p, hsa-miR-935, hsa-miR-4524a-3p, hsa-miR-10b-3p, hsa-miR-6499-3p, hsa-miR-3609, hsa-miR-3065-5p, hsa-miR-939-3p, hsa-miR-4793-3p, hsa-miR-4729, hsa-miR-6125, hsa-miR-6831-3p, hsa-miR-3689b-3p, hsa-miR-626, hsa-miR-4492, hsa-miR-1913, hsa-miR-505-3p, hsa-miR-382-5p, hsa-miR-6786-5p, hsa-miR-3671, hsa-miR-3650, hsa-miR-4696, hsa-miR-1303, hsa-miR-15a-5p, hsa-miR-4457,
hsa-miR-5009-3p, hsa-miR-7855-5p, hsa-miR-4697-3p, hsa-miR-99a-5p, hsa-miR-618, hsa-miR-3159, hsa-miR-455-5p, hsa-miR-28-3p, hsa-miR-4323, hsa-miR-5094, hsa-miR-301a-5p, hsa-miR-320a-3p, hsa-miR-510-5p, hsa-miR-1202, hsa-miR-3692-5p, hsa-miR-6772-5p, hsa-miR-544b, hsa-miR-4270, hsa-miR-4662a-5p, hsa-miR-1471, hsa-miR-548w, hsa-miR-5584-5p, hsa-miR-34c-3p, hsa-let-7f-5p, hsa-miR-4772-3p,
hsa-miR-589-5p, hsa-miR-1200, hsa-miR-499a-5p, hsa-miR-758-5p, hsa-miR-571, hsa-miR-548e-3p, hsa-miR-7106-3p, hsa-miR-6865-5p, hsa-miR-9-5p, hsa-miR-381-3p, hsa-miR-6513-3p, hsa-miR-4306, hsa-miR-1178-3p, hsa-miR-378i, hsa-miR-216b-3p, hsa-miR-938, hsa-miR-6734-3p, hsa-miR-526b-5p, hsa-miR-590-5p, hsa-miR-646, hsa-miR-4777-5p, hsa-miR-302c-5p, hsa-miR-6887-5p, hsa-miR-6802-3p, hsa-miR-653-5p,
hsa-miR-4743-3p, hsa-miR-1267, hsa-miR-6845-5p, hsa-miR-6847-5p, hsa-miR-339-3p, hsa-miR-4514, hsa-miR-3117-5p, hsa-miR-891b, hsa-miR-520a-3p, hsa-miR-4703-3p, hsa-miR-4715-5p, hsa-miR-4477b, hsa-miR-4426, hsa-miR-4719, hsa-miR-6877-5p, hsa-miR-5193, hsa-miR-616-3p, hsa-miR-539-5p, hsa-miR-610, hsa-miR-767-5p, hsa-miR-6716-3p, hsa-miR-1179, hsa-miR-605-5p, hsa-miR-4325, hsa-miR-1266-5p,
hsa-miR-744-3p, hsa-miR-382-3p, hsa-miR-627-3p, hsa-miR-130a-3p, hsa-miR-6873-5p, hsa-miR-1909-3p, hsa-miR-516b-5p, hsa-miR-487b-3p, hsa-miR-580-3p, hsa-miR-130a-5p, hsa-miR-6780b-3p, hsa-miR-6754-3p, hsa-miR-638, hsa-miR-4731-5p, hsa-miR-2392, hsa-miR-6515-3p, hsa-miR-494-5p, hsa-miR-144-5p, hsa-miR-4645-3p, hsa-miR-4767, hsa-miR-2681-3p, hsa-miR-6715a-3p, hsa-miR-3622a-3p, hsa-miR-592, hsa-miR-2355-5p,
hsa-miR-523-5p, hsa-miR-6507-3p, hsa-miR-6854-5p, hsa-miR-550b-2-5p, hsa-miR-4781-3p, hsa-miR-1910-3p, hsa-miR-200c-3p, hsa-miR-199a-5p, hsa-miR-519e-5p, hsa-miR-3691-3p, hsa-miR-4277, hsa-miR-545-3p, hsa-miR-4675, hsa-miR-1206, hsa-miR-623, hsa-miR-3150a-3p, hsa-miR-4432, hsa-miR-3924, hsa-miR-150-3p, hsa-miR-6511b-5p, hsa-miR-369-3p, hsa-miR-4784, hsa-miR-6715b-5p, hsa-miR-569, hsa-miR-7112-3p,
hsa-miR-5697, hsa-miR-3688-5p, hsa-miR-5582-3p, hsa-miR-342-3p, hsa-miR-379-5p, hsa-miR-3157-5p, hsa-miR-3129-5p, hsa-miR-1294, hsa-miR-647, hsa-miR-548aq-5p, hsa-miR-637, hsa-miR-875-5p, hsa-miR-3920, hsa-miR-5000-3p, hsa-miR-597-3p, hsa-miR-6805-3p, hsa-miR-5196-3p, hsa-miR-5011-5p, hsa-miR-619-5p, hsa-miR-4433a-3p, hsa-miR-301b-3p, hsa-miR-4783-5p, hsa-miR-196b-3p, hsa-miR-4691-3p, hsa-miR-4433b-3p,
hsa-miR-3150b-3p, hsa-miR-6720-5p, hsa-miR-8075, hsa-miR-1306-3p, hsa-miR-4443, hsa-miR-6788-5p, hsa-miR-146a-5p, hsa-miR-6781-3p, hsa-miR-491-3p, hsa-miR-6769a-5p, hsa-miR-5196-5p, hsa-miR-1299, hsa-miR-6718-5p, hsa-miR-5003-5p, hsa-miR-106b-3p, hsa-miR-92b-5p, hsa-miR-764, hsa-miR-4524b-5p, hsa-miR-548ar-3p, hsa-miR-6866-3p, hsa-miR-130b-5p, hsa-miR-6885-3p, hsa-miR-6839-5p, hsa-miR-1184, hsa-miR-874-5p,
hsa-miR-187-3p, hsa-miR-4441, hsa-miR-518a-5p, hsa-miR-148a-5p, hsa-miR-4782-5p, hsa-miR-138-1-3p, hsa-miR-410-3p, hsa-miR-607, hsa-miR-4639-3p, hsa-miR-6504-3p, hsa-miR-548e-5p, hsa-miR-1292-3p, hsa-miR-1205, hsa-miR-500b-3p, hsa-miR-548aw, hsa-miR-3934-5p, hsa-miR-4780, hsa-miR-216a-5p, hsa-miR-1264, hsa-miR-589-3p, hsa-miR-143-3p, hsa-miR-524-5p, hsa-miR-3606-3p, hsa-miR-598-5p, hsa-miR-6820-3p,
hsa-miR-492, hsa-miR-6750-5p, hsa-miR-6746-5p, hsa-miR-6875-3p, hsa-miR-6869-5p, hsa-miR-8073, hsa-miR-1285-3p, hsa-miR-4723-3p, hsa-miR-4701-5p, hsa-miR-573, hsa-miR-5702, hsa-miR-421, hsa-miR-301a-3p, hsa-miR-329-3p, hsa-miR-515-3p, hsa-miR-7107-3p, hsa-miR-122-5p, hsa-miR-583, hsa-miR-371b-5p, hsa-miR-1273h-5p, hsa-miR-6503-3p, hsa-miR-4756-3p, hsa-miR-6715b-3p, hsa-miR-582-5p, hsa-miR-1911-5p,
hsa-miR-578, hsa-miR-889-5p, hsa-miR-1910-5p, hsa-miR-520d-5p, hsa-miR-5699-5p, hsa-miR-6780a-3p, hsa-miR-5590-3p, hsa-miR-4476, hsa-miR-6786-3p, hsa-miR-548ad-5p, hsa-miR-4695-5p, hsa-miR-7975, hsa-miR-199b-5p, hsa-miR-4704-3p, hsa-miR-30b-3p, hsa-miR-561-3p, hsa-miR-218-1-3p, hsa-miR-6791-5p, hsa-miR-4799-3p, hsa-miR-4682, hsa-miR-4495, hsa-miR-4271, hsa-miR-1324, hsa-miR-548g-3p, hsa-miR-4688,
hsa-miR-548am-3p, hsa-miR-6737-3p, hsa-miR-15a-3p, hsa-miR-8069, hsa-miR-6821-3p, hsa-miR-331-5p, hsa-miR-622, hsa-miR-548at-3p, hsa-miR-323b-3p, hsa-miR-6841-3p, hsa-miR-615-5p, hsa-miR-6726-5p, hsa-miR-6509-3p, hsa-miR-8056, hsa-miR-6729-5p, hsa-let-7f-1-3p, hsa-miR-205-5p, hsa-miR-1244, hsa-miR-377-3p, hsa-miR-3672, hsa-miR-4704-5p, hsa-miR-494-3p, hsa-miR-155-3p, hsa-miR-6809-3p, hsa-miR-939-5p,
hsa-miR-542-3p, hsa-miR-6808-5p, hsa-miR-6816-5p, hsa-miR-4761-3p, hsa-miR-1255b-5p, hsa-miR-519a-5p, hsa-miR-4671-5p, hsa-miR-3151-5p, hsa-miR-4265, hsa-miR-6819-5p, hsa-miR-548x-5p, hsa-miR-548ba, hsa-miR-4797-5p, hsa-miR-4700-5p, hsa-miR-4498, hsa-miR-628-5p, hsa-miR-4701-3p, hsa-miR-302b-3p, hsa-miR-1248, hsa-miR-214-3p, hsa-miR-190a-3p, hsa-miR-185-3p, hsa-miR-4253, hsa-miR-7703, hsa-miR-3175,
hsa-miR-5004-5p, hsa-miR-219b-5p, hsa-miR-1298-5p, hsa-miR-548s, hsa-miR-522-3p, hsa-miR-3144-5p, hsa-miR-548a-3p, hsa-miR-1470, hsa-miR-497-5p, hsa-miR-184, hsa-miR-320b, hsa-miR-4464, hsa-miR-579-3p, hsa-miR-324-5p, hsa-miR-6867-3p, hsa-miR-4658, hsa-miR-491-5p, hsa-miR-4506, hsa-miR-6736-5p, hsa-miR-6883-5p, hsa-miR-100-3p, hsa-miR-1295b-3p, hsa-miR-6505-5p, hsa-miR-6796-5p, hsa-miR-4678,
hsa-miR-3194-3p, hsa-miR-548c-3p, hsa-miR-29b-2-5p, hsa-miR-490-5p, hsa-miR-6512-3p, hsa-miR-6846-5p, hsa-miR-887-3p, hsa-miR-26a-1-3p, hsa-miR-19b-2-5p, hsa-miR-3689d, hsa-miR-7850-5p, hsa-miR-6768-3p, hsa-miR-6827-5p, hsa-miR-5706, hsa-miR-3664-5p, hsa-miR-3973, hsa-miR-345-5p, hsa-miR-5195-5p, hsa-let-7b-5p, hsa-miR-194-3p, hsa-miR-6851-5p, hsa-miR-1228-5p, hsa-miR-1227-5p, hsa-miR-655-3p, hsa-miR-3145-5p,
hsa-miR-6770-3p, hsa-miR-4632-3p, hsa-miR-4424, hsa-miR-6735-5p, hsa-miR-2054, hsa-miR-548ak, hsa-miR-4307, hsa-miR-1296-5p, hsa-miR-8068, hsa-miR-4768-5p, hsa-miR-151a-3p, hsa-miR-4290, hsa-miR-769-5p, hsa-miR-302d-5p, hsa-miR-409-3p, hsa-miR-548bb-5p, hsa-miR-552-3p, hsa-miR-520a-5p, hsa-miR-4496, hsa-miR-5692c, hsa-miR-6509-5p, hsa-miR-6822-5p, hsa-miR-9-3p, hsa-miR-6870-3p, hsa-miR-105-5p,
hsa-miR-520c-5p, hsa-miR-4672, hsa-miR-548ar-5p, hsa-miR-5047, hsa-miR-302a-5p, hsa-miR-1234-3p, hsa-miR-4710, hsa-miR-5006-3p, hsa-miR-3937, hsa-miR-328-3p, hsa-miR-6838-3p, hsa-miR-3680-3p, hsa-miR-208a-3p, hsa-miR-548ag, hsa-miR-4790-3p, hsa-miR-489-3p, hsa-miR-6728-3p, hsa-miR-8085, hsa-miR-3944-5p, hsa-miR-3120-3p, hsa-miR-937-5p, hsa-miR-493-5p, hsa-miR-6797-5p, hsa-miR-550a-3p, hsa-miR-148a-3p,
hsa-miR-3191-3p, hsa-miR-3064-3p, hsa-miR-548h-5p, hsa-miR-4272, hsa-miR-5195-3p, hsa-miR-6804-5p, hsa-miR-548az-3p, hsa-miR-5588-5p, hsa-miR-3152-5p, hsa-miR-200a-3p, hsa-miR-3926, hsa-miR-3202, hsa-miR-181a-2-3p, hsa-miR-6076, hsa-miR-3977, hsa-miR-3183, hsa-miR-6127, hsa-miR-3124-3p, hsa-miR-2276-5p, hsa-miR-4796-3p, hsa-miR-5591-5p, hsa-miR-6768-5p, hsa-miR-335-5p, hsa-miR-5192, hsa-miR-4517,
hsa-miR-5189-5p, hsa-miR-122b-5p, hsa-miR-4518, hsa-miR-6855-5p, hsa-miR-4418, hsa-miR-6761-5p, hsa-miR-2116-3p, hsa-miR-4680-3p, hsa-miR-7856-5p, hsa-miR-200a-5p, hsa-miR-1224-3p, hsa-miR-297, hsa-miR-3922-5p, hsa-miR-557, hsa-miR-6722-3p, hsa-miR-548ah-3p, hsa-miR-6876-5p, hsa-miR-1288-3p, hsa-miR-1270, hsa-miR-4707-5p, hsa-miR-6885-5p, hsa-miR-377-5p, hsa-miR-6838-5p, hsa-miR-1291, hsa-miR-195-5p,
hsa-miR-5189-3p, hsa-miR-3187-5p, hsa-miR-548av-5p, hsa-miR-371a-3p, hsa-miR-190a-5p, hsa-miR-1289, hsa-miR-149-5p, hsa-miR-6731-5p, hsa-miR-1281, hsa-miR-3663-3p, hsa-miR-125a-5p, hsa-miR-204-5p, hsa-miR-8060, hsa-miR-6755-5p, hsa-miR-519b-5p, hsa-miR-4500, hsa-miR-6742-5p, hsa-miR-362-5p, hsa-miR-3927-3p, hsa-miR-4468, hsa-miR-4687-5p, hsa-miR-6071, hsa-miR-1245b-3p, hsa-miR-4312, hsa-miR-3191-5p,
hsa-miR-4650-3p, hsa-miR-5586-3p, hsa-miR-5587-3p, hsa-miR-4483, hsa-miR-3714, hsa-miR-576-5p, hsa-miR-5580-3p, hsa-miR-1537-5p, hsa-miR-664b-5p, hsa-miR-4738-5p, hsa-miR-5701, hsa-miR-125a-3p, hsa-miR-4709-3p, hsa-miR-4999-5p, hsa-miR-6842-5p, hsa-miR-384, hsa-miR-514b-5p, hsa-miR-7974, hsa-miR-3911, hsa-miR-6080, hsa-miR-4436a, hsa-miR-93-5p, hsa-miR-374a-3p, hsa-miR-1343-3p, hsa-miR-675-5p,
hsa-miR-942-3p, hsa-miR-218-5p, hsa-miR-4750-3p, hsa-miR-3614-3p, hsa-miR-6787-5p, hsa-miR-1272, hsa-miR-200c-5p, hsa-miR-298, hsa-miR-500a-5p, hsa-miR-6775-3p, hsa-miR-5589-3p, hsa-miR-612, hsa-miR-5007-5p, hsa-miR-576-3p, hsa-miR-139-5p, hsa-miR-208b-5p, hsa-miR-6134, hsa-miR-4450, hsa-miR-5002-3p, hsa-miR-4293, hsa-miR-551b-5p, hsa-miR-5008-3p, hsa-miR-379-3p, hsa-miR-1587, hsa-miR-4755-3p,
hsa-miR-106b-5p, hsa-miR-320c, hsa-miR-4638-3p, hsa-miR-2681-5p, hsa-miR-3179, hsa-miR-4330, hsa-miR-4774-3p, hsa-miR-19a-3p, hsa-miR-452-5p, hsa-miR-504-5p, hsa-miR-2467-5p, hsa-miR-5001-5p, hsa-miR-186-3p, hsa-miR-3908, hsa-miR-6501-5p, hsa-miR-1197, hsa-miR-4656, hsa-miR-6792-5p, hsa-miR-1183, hsa-miR-4329, hsa-miR-31-3p, hsa-miR-499b-3p, hsa-miR-21-5p, hsa-miR-3119, hsa-miR-3678-3p,
hsa-miR-4291, hsa-miR-6864-5p, hsa-miR-6818-3p, hsa-miR-103a-2-5p, hsa-miR-4786-5p, hsa-miR-15b-5p, hsa-miR-4539, hsa-miR-4529-5p, hsa-miR-6864-3p, hsa-miR-548u, hsa-miR-4511, hsa-miR-512-5p, hsa-miR-874-3p, hsa-miR-548as-3p, hsa-miR-4711-5p, hsa-miR-4765, hsa-miR-450a-2-3p, hsa-miR-548ab, hsa-miR-4524a-5p, hsa-miR-374b-5p, hsa-miR-6893-3p, hsa-miR-608, hsa-miR-653-3p, hsa-miR-4262, hsa-miR-7158-3p,
hsa-miR-6831-5p, hsa-miR-4715-3p, hsa-miR-4706, hsa-miR-6716-5p, hsa-miR-3919, hsa-miR-7843-3p, hsa-miR-7977, hsa-miR-6727-3p, hsa-miR-4748, hsa-miR-6508-3p, hsa-miR-657, hsa-miR-423-3p, hsa-miR-8066, hsa-miR-2861, hsa-miR-5683, hsa-miR-6749-3p, hsa-miR-6081, hsa-miR-6878-5p, hsa-miR-300, hsa-miR-519c-5p, hsa-miR-4732-5p, hsa-miR-3151-3p, hsa-miR-3141, hsa-miR-92a-1-5p, hsa-miR-1261,
hsa-miR-6835-5p, hsa-miR-6878-3p, hsa-miR-520b-3p, hsa-miR-486-3p, hsa-miR-4439, hsa-miR-656-3p, hsa-miR-27b-5p, hsa-miR-365b-5p, hsa-miR-23c, hsa-miR-1322, hsa-miR-4673, hsa-miR-154-3p, hsa-miR-4435, hsa-miR-3122, hsa-miR-7159-5p, hsa-miR-6892-3p, hsa-miR-6780a-5p, hsa-miR-7113-3p, hsa-miR-6836-3p, hsa-miR-4666a-3p, hsa-miR-424-5p, hsa-miR-5694, hsa-miR-6508-5p, hsa-miR-4261, hsa-miR-718,
hsa-miR-1178-5p, hsa-miR-4436b-3p, hsa-miR-134-3p, hsa-miR-585-3p, hsa-miR-6876-3p, hsa-miR-7-2-3p, hsa-miR-4301, hsa-miR-4662b, hsa-miR-920, hsa-miR-875-3p, hsa-miR-342-5p, hsa-miR-4762-5p, hsa-miR-34a-5p, hsa-miR-1243, hsa-miR-7843-5p, hsa-miR-4456, hsa-miR-4425, hsa-miR-500a-3p, hsa-miR-3164, hsa-miR-16-5p, hsa-miR-1252-3p, hsa-miR-367-5p, hsa-miR-708-5p, hsa-miR-2110, hsa-miR-3167,
hsa-miR-1227-3p, hsa-miR-373-3p, hsa-miR-411-5p, hsa-miR-3652, hsa-miR-5583-3p, hsa-miR-2117, hsa-miR-567, hsa-miR-6891-5p, hsa-miR-374c-5p, hsa-miR-651-3p, hsa-miR-323b-5p, hsa-miR-4294, hsa-miR-6738-5p, hsa-miR-429, hsa-miR-3922-3p, hsa-miR-509-5p, hsa-miR-1246, hsa-miR-2052, hsa-miR-4668-3p, hsa-miR-3136-5p, hsa-miR-96-3p, hsa-miR-7111-5p, hsa-miR-4689, hsa-miR-193a-5p, hsa-miR-6132,
hsa-miR-4728-5p, hsa-miR-670-5p, hsa-miR-2115-3p, hsa-miR-4803, hsa-miR-5696, hsa-miR-4747-5p, hsa-let-7g-3p, hsa-miR-584-3p, hsa-miR-1271-3p, hsa-miR-1827, hsa-miR-193a-3p, hsa-miR-378a-3p, hsa-miR-513b-3p, hsa-miR-1237-3p, hsa-miR-152-5p, hsa-miR-4487, hsa-miR-5682, hsa-miR-6799-5p, hsa-miR-6129, hsa-miR-3617-5p, hsa-miR-4320, hsa-miR-6764-3p, hsa-miR-4662a-3p, hsa-miR-873-3p, hsa-miR-6756-5p
